Phenoxybenzamine
Homo sapiens, Harmonizome dataset CTD Gene-Chemical Interactions

Link: http://ctdbase.org/detail.go?type=chem&acc=D010643
Set type: chemical
Association: gene-chemical associations by manual literature curation
Measurement: association by literature curation

Genes (13):
- ADRA1A (adrenoceptor alpha 1A)
- ADRB1 (adrenoceptor beta 1)
- CALCA (calcitonin related polypeptide alpha)
- GFAP (glial fibrillary acidic protein)
- GNRH1 (gonadotropin releasing hormone 1)
- GSTP1 (glutathione S-transferase pi 1)
- HTR2A (5-hydroxytryptamine receptor 2A)
- LHB (luteinizing hormone subunit beta)
- NCAM1 (neural cell adhesion molecule 1)
- NR3C1 (nuclear receptor subfamily 3 group C member 1)
- SLC22A1 (solute carrier family 22 member 1)
- SLC22A2 (solute carrier family 22 member 2)
- SLC22A3 (solute carrier family 22 member 3)
